GO term: myosin II complex
Species: Drosophila melanogaster
Database: Gene Ontology annotations
Description: A myosin complex containing two class II myosin heavy chains, two myosin essential light chains and two myosin regulatory light chains. Also known as classical myosin or conventional myosin, the myosin II class includes the major muscle myosin of vertebrate and invertebrate muscle, and is characterized by alpha-helical coiled coil tails that self assemble to form a variety of filament structures.
Identifier: GO:0016460
Parent terms: is a myosin complex
Child terms with annotated genes: muscle myosin complex (1)
Aspect: cellular component
Evidence codes: IBA biological aspect of ancestor; IDA direct assay; IPI physical interaction

Genes annotated directly (3):
- Mlc-c (Myosin light chain cytoplasmic): part of, IPI with zip PMID:16917818; IBA
- sqh (spaghetti squash): part of, IPI with zip PMID:16917818; IBA
- zip (zipper): part of, IPI with sqh PMID:16917818; IPI with Mlc-c PMID:16917818; IDA PMID:17989074; IBA

Genes annotated directly: part of, IBA (7):
CG17237, CG33098, CG34435, lva, Mhc, Mhcl, Mlc2

Further genes annotated to more specific terms (1):
- Mlc1 (Myosin alkali light chain 1)
